microRNA set: Osbpl11
Species: Mus musculus
Database: miEAA, miRTarBase mature

microRNAs (2):
- mmu-miR-340-5p
- mmu-miR-136-5p
